Organism: Homo sapiens
Source: LncTarD

Positively regulated targets (1):
- LINC02273 (long independently transcribed non-coding RNA 2273): Breast cancer, interact with protein, cell metastasis(+); PMID 31856843

Negatively regulated targets (1):
- PTBP1 (polypyrimidine tract binding protein 1): Pancreatic cancer, interact with protein, cell migration(+); PMID 31355266

Regulator (lncRNA or gene): HNRNPL (heterogeneous nuclear ribonucleoprotein L)
